Organism: Homo sapiens
Source: Enrichr library Rummagene signatures
Set type: gene sets mined from supplementary tables of open-access papers
Resource: https://rummagene.com/

Labelled up (363):
ABCA1, ABCA8, ACACB, ACADVL, ADAMTS1, ADD3, ADIPOR2, AFF1, AHNAK, AKAP10, AKR1C1, AKR1C2, AKR1C3, AKR1C4, AMT, ANG, AQP1, AQP4, ARHGAP45, ARHGEF18, ARID5A, ATP1A2, ATP1B2, BAG3, BCL2,
BEST1, BRPF1, CALCOCO2, CAPN2, CASP7, CAV1, CD163, CD22, CD300A, CDA, CDKN1A, CDKN1C, CEBPB, CEBPD, CEP350, CFHR1, CFHR2, CLDN5, COL5A3, CP, CPED1, CPM, CPQ, CRISPLD2, CRYBG3,
CSF1, CSF1R, CSPG4, CSRP1, CTDSP1, CTDSP2, CTDSPL, CXCL1, CXCL2, CXCL3, CXCR1, CYP27A1, CYTH1, DAPK2, DDAH2, DDB2, DDX24, DENND2B, DGKD, DGKG, DHRS3, DLC1, DNAJB2, DNAJC1, DNM2,
DOCK5, DOK1, DRAM1, DUSP1, ECHDC2, EFHD1, EIF3K, ELF1, EMP1, EMP3, ENTREP1, EPHA2, EPHX1, EPOR, FAM107A, FAM193B, FBXW4, FCGBP, FERMT2, FGF2, FGFR1, FGR, FLT1, FNBP1, FOXF2,
FRYL, FSTL3, GAB2, GAB4, GAS1, GDPD3, GEM, GFPT2, GIMAP4, GIMAP5, GJA1, GJA4, GNG11, GNG12, GNG5, GNG5B, GNRH1, GRAMD1C, HAPLN2, HEPH, HIF3A, HIGD1B, HIVEP3, HSPB1, HSPB2,
ID3, IFITM2, IFITM3, IL10RA, IL10RB, IL11RA, IL1R1, IL22RA1, IL33R, IL4R, IRF2, IST1, ITGA10, ITGA5, ITGA7, ITPKC, KANK2, KANSL1L, KAT2B, KCNJ2, KCNJ8, KCNN3, KDSR, KIAA0040, KIF1C,
KIFC3, KIR2DL1, KIR2DL2, KIR2DL3, KIR2DL4, KIR2DL5A, KIR2DL5B, KIR2DP1, KIR2DS1, KIR2DS2, KIR2DS3, KIR2DS4, KIR2DS5, KIR3DL1, KIR3DL2, KIR3DL3, KIR3DP1, KIR3DS1, KLHL2, KLHL21, KLKB1, KTN1, LAMB2, LAT2, LCAT,
LDB3, LDLRAP1, LGALS3, LMOD1, LPAR1, LPP, LRCH3, LRIG1, LRRC32, LTBP2, LYVE1, MAF, MAML1, MAN2C1, MAP3K3, MECOM, MFNG, MGAT1, MID1, MINDY1, MKNK1, MKNK2, MLC1, MLXIP, MRAS,
MSX1, MT1X, MT2A, MTF1, MTMR10, MTMR11, MXD4, MXI1, MYO15B, MYO1C, MYOT, N4BP1, NAALADL1, NACC2, NCOR1, NECAP2, NEDD4, NEDD9, NEO1, NES, NFASC, NFKBIA, NIBAN1, NRIP2, NT5C2,
NUPR1, NXN, OSBPL11, P3H2, PAIP2B, PALLD, PAPSS2, PARD3, PDE4DIP, PDGFRB, PDK4, PDLIM1, PDZD2, PER1, PGPEP1, PHACTR4, PHF1, PHLDB1, PIEZO2, PIM1, PLIN2, PLSCR4, PLXND1, PNISR, PNMT,
PRELP, PRKD2, PRODH, PRRG4, PTH1R, PTTG1IP, PURA, PXDC1, RAB31, RAPGEF3, RARRES2, RASL12, RASSF1, RASSF4, RBL2, RBM38, RETN, RGCC, RIN2, RIN3, RNPEPL1, ROBO3, ROM1, RPS6KA1, RRAS,
RREB1, RUNX3, RXRA, S100A4, S100A8, S100A9, SASH1, SCAMP2, SELENBP1, SELENOP, SEMA3B, SEMA6A, SEPTIN8, SERPINA5, SERPING1, SERTAD2, SFTPB, SGK1, SIDT2, SLC14A1, SLC22A5, SLC44A1, SLC47A1, SLC47A2, SLC6A12,
SLC7A7, SLC9B2, SLCO3A1, SLCO4A1, SMC1A, SMG6, SMTN, SNAP23, SOX10, SOX5, SPN, SPTAN1, SRGN, SRP19, STAB1, STARD8, STAT5A, STOM, SULT1B1, SUN2, TAF1C, TAGLN, TAX1BP3, TECPR2, TFEB,
TGFBR3, THRA, TIE1, TINAGL1, TLR5, TMBIM1, TMEM140, TMEM43, TMEM94, TNFRSF10A, TNFRSF10B, TNFRSF10C, TNFRSF10D, TNFRSF1A, TNFRSF1B, TNFRSF25, TNS1, TNS2, TOB2, TRAF3IP2, TRIM38, TRIP10, TUBB6, TXNIP, UNC5B,
VEZF1, VPS13D, WASF2, WBP1L, WSCD1, YBX3, ZBTB16, ZBTB20, ZCCHC24, ZDHHC14, ZFHX2, ZHX3, ZNF516

Gene set: PMC3930576-pgen.1004173.s004.xls-2 CNS Up 2 CANCER Down-370 Genes
Study: PMC3930576
